Organism: Mus musculus
Source: MSigDB 2026.2.Mm, GO biological process

Members (16):
- Acads (acyl-Coenzyme A dehydrogenase, short chain)
- Acot4 (acyl-CoA thioesterase 4)
- Acot9 (acyl-CoA thioesterase 9)
- Acss1 (acyl-CoA synthetase short-chain family member 1)
- Acss2 (acyl-CoA synthetase short-chain family member 2)
- Ces1a (carboxylesterase 1A)
- Ces1b (carboxylesterase 1B)
- Ces1c (carboxylesterase 1C)
- Ces1d (carboxylesterase 1D)
- Ces1e (carboxylesterase 1E)
- Ces1f (carboxylesterase 1F)
- Ces1g (carboxylesterase 1G)
- Ces1h (carboxylesterase 1H)
- Crat (carnitine acetyltransferase)
- Oxsm (3-oxoacyl-ACP synthase, mitochondrial)
- Phyh (phytanoyl-CoA hydroxylase)

Set: GOBP_SHORT_CHAIN_FATTY_ACID_METABOLIC_PROCESS
short-chain fatty acid metabolic process
Exact source: GO:0046459
